Organism: Homo sapiens
Source: Enrichr library BioPlex 2017
Set type: proteins that physically interact with the named protein or belong to its complex
Resource: http://bioplex.hms.harvard.edu/

Genes (31):
- CHTOP (chromatin target of PRMT1)
- U2AF2 (U2 small nuclear RNA auxiliary factor 2)
- C1QBP (complement C1q binding protein)
- SREK1 (splicing regulatory glutamic acid and lysine rich protein 1)
- RBM26 (RNA binding motif protein 26)
- BAG1 (BAG cochaperone 1)
- TRPM3 (transient receptor potential cation channel subfamily M member 3)
- LUC7L (LUC7 like)
- DHX8 (DEAH-box helicase 8)
- CACTIN (cactin, spliceosome C complex subunit)
- ZNF593 (zinc finger protein 593)
- THRAP3 (thyroid hormone receptor associated protein 3)
- FAF1 (Fas associated factor 1)
- RBM27 (RNA binding motif protein 27)
- ZNF579 (zinc finger protein 579)
- LSM14B (LSM family member 14B)
- FIZ1 (FLT3 interacting zinc finger 1)
- PRRC2A (proline rich coiled-coil 2A)
- KLF13 (KLF transcription factor 13)
- PHF10 (PHD finger protein 10)
- PRRC2C (proline rich coiled-coil 2C)
- CHCHD2P9 (coiled-coil-helix-coiled-coil-helix domain containing 2 pseudogene 9)
- CARNMT1 (carnosine N-methyltransferase 1)
- ATP8B2 (ATPase phospholipid transporting 8B2)
- RRP12 (ribosomal RNA processing 12 homolog)
- ZFP91 (ZFP91 zinc finger protein, atypical E3 ubiquitin ligase)
- CLPX (caseinolytic mitochondrial matrix peptidase chaperone subunit X)
- BNC2 (basonuclin zinc finger protein 2)
- RBM23 (RNA binding motif protein 23)
- ZNF444 (zinc finger protein 444)
- CMAS (cytidine monophosphate N-acetylneuraminic acid synthetase)

Gene list: CHCHD10
